Gene set: 3-Hydroxy-1-Methylpropylmercapturic Acid
Species: Homo sapiens
Database: Enrichr library PhenGenI Association 2021
Set type: genes mapped to variants associated with a trait
Resource: https://www.ncbi.nlm.nih.gov/gap/phegeni

Genes (335):
ABCB10P4, ABCD1P2, ACAP2, ADAMTS3, ADIPOR1P1, AFG1L, AGBL1, AHCYP5, ALG1L9P, ALPK3, AMD1, ANO5, ANXA2, APOOP5, ARHGEF28, ARL13A, ARL2BPP5, ARSG, ASB2, ASIC2, ATF7IP2, ATP5PBP4, BANF1P5, BCL2, BEND2,
BRF1, BTF3P7, C6orf58, CACNA2D1, CACNA2D3, CACYBPP2, CALM2P1, CAMK1D, CAPN13, CBX3P6, CCDC154, CCDC6, CD7, CDH13, CDK19, CEACAM3, CELF4, CFAP418-AS1, CGAS, CHD7, CICP9, CISD1P1, CLSTN2, CNTNAP4, COL13A1,
COMMD9, CSNK1D, CYSLTR1, DERA, DNAJB6, DNAJC1, DOCK1, DPF3, DPY30, DPYD, DUXAP6, DYRK1A, DYTN, EEF1A1P2, EEF1A1P21, EFEMP1, EFHC2, EFNA5, EGLN3, EGOT, EHBP1, ENC1, EXT1, FAM133A, FAM169BP,
FAM182A, FAM20A, FAM3C2P, FANCF, FBP1, FBP2, FDPSP5, FGF16, FGF18, FGGY, FLJ43879, GABRG2, GAPDHP67, GAPDHP70, GFRA1, GM2AP2, GOLGA8G, GPR174, GRM5, GRM7, H2AZ2, HECW1, HERC2P5, HMGB3P31, HMGN1P34,
HNRNPA1P47, HNRNPA1P67, HS6ST1, HTR7, IGF1R, IMPDH1P11, ISCA1P6, ITGA4, ITM2A, ITPR1, KCNJ2, KCNN2, KDSR, KIAA1210, KIAA1217, KIF4CP, KLF8, KRT20, KRT8P17, KSR2, LAMA5, LBH, LCLAT1, LDHBP2, LDLRAD4,
LHX2, LINC00395, LINC00458, LINC00548, LINC00558, LINC00575, LINC00583, LINC00707, LINC00885, LINC00917, LINC01235, LINC01266, LINC01478, LMCD1-AS1, LOC100506207, LOC101927018, LOC101927142, LOC101927797, LOC101928446, LOC102723313, LOC102724092, LOC102724529, LPXN, LRRC30, LRRTM1,
MAGEE1, MAPK4, MAPKAPK5P1, MEMO1, MESTP3, MEX3B, MINAR1, MIPEP, MIR325HG, MIR3973, MIR4328, MIR4437, MIR4460, MIR4633, MIR548AE1, MIR5704, MIR99AHG, MOSPD1, MRLN, MTCL3, MTND1P31, MTND2P20, MTND2P7, MTND4P25, MYO16,
MYRIP, NANOGNBP1, NAP1L4P2, NCOR1P1, NDP, NECTIN1, NEK6, NFATC1, NHSL2, NLGN4X, NPAS2, NPIPA7, NPY, NRXN1, OR10Q2P, OR52R1, OR5BC1P, OSR1, OXTR, P2RY10, P2RY10BP, PABPC1P2, PABPC5, PABPC5-AS1, PAICSP7,
PALS2, PBDC1, PCDH7, PCDH9, PDE6B, PGAM1P1, PHF12, PHF8, PIGG, PINX1, PLCB4, PLK2, PLXDC2, PMFBP1, PNPT1, PPATP2, PPIA, PRLR, PRMT3, PROS1, PROS2P, PSCA, PTBP2, PTCHD1, PTCHD1-AS,
PTPA, PTPRD, PTPRJ, PTPRN2, PWWP2B, PWWP3B, QTMAN, RAD18, RANP7, RARRES2P8, RBFOX3, RBMXP1, RELL1, REPS2, RNA5SP189, RNA5SP326, RNA5SP337, RNA5SP406, RNA5SP509, RNASET2, RNF103, RNF103-CHMP3, RNU105B, RNU7-18P, RNU7-65P,
RPL17P12, RPL17P14, RPL21P50, RPL22P7, RPL23AP76, RPL24P9, RPL32P28, RPL32P35, RPL7P54, RPLP0P11, RPS10P16, RPS18P12, RPS26P56, RPS3AP17, RPS6KA2-AS1, RPS6P6, RPSAP47, RRAGB, RREB1, RRM2P3, RSL24D1P2, RTL3, SALL4P5, SEC11A, SEL1L,
SEMA5A, SERBP1P4, SFMBT2, SLC17A6, SLC25A51P2, SLC26A4-AS1, SLC6A10P, SLC9A6, SLCO3A1, SMIM23, SNRPD2P1, SNX25, SORCS1, SOS2, SPEF2, SPHKAP, SPTSSA, ST3GAL1, STK10, STS, STX18-AS1, SYNPR, SYT17, TAF1, TAFA4,
TBC1D8B, TBX22, TBX3, TECRP2, TG, TMC3, TMEM243, TNK2, TOP1P1, TP53TG1, TRC-GCA5-1, TRC-GCA6-1, TRIM29, TRIM36, TRIML2, TTC7A, TWIST2, UBA52P7, UBE2MP1, UBE2V1P9, UBL5P3, UBQLN4P2, USP34, VCX, VN1R69P,
VPS26C, VTI1A, WFDC11, WWOX, XKRX, XYLT1, YBEY, YWHAQ, ZBTB10, ZNF285
